Marles Greenberg Persaud Syndrome
Mus musculus, Rat Genome Database disease ontology annotations

Identifier: DOID:9003259
Synonyms: Manitoba Oculotrichoanal Syndrome; Manitoba Trichoanal syndrome; Marles syndrome; MOTA; OCULOTRICHOANAL SYNDROME
Parent terms: is a coloboma; is a syndrome; is a Hypertelorism; is a Multiple Abnormalities
Evidence codes: IAGP association of genotype and phenotype; ISO sequence orthology

Genes annotated directly (1):
- Frem1 (Fras1 related extracellular matrix protein 1): IAGP PMID:21507892; ISO from OMIM; ISO PMID:21507892; 2 more
